Disease: genetic hypertension
Species: Homo sapiens
Database: GenCC gene-disease validity submissions
Identifier: MONDO:0015512

Genes (1):
- NPR1 (natriuretic peptide receptor 1): strong (autosomal recessive, PanelApp Australia) PMID:37080586
